Organism: Homo sapiens
Source: Gene Ontology annotations
Aspect: molecular function
Evidence codes: EXP inferred from experiment; IBA biological aspect of ancestor; IDA direct assay; IEA electronic annotation; TAS traceable author statement

Genes annotated directly (1):
- CYP27B1 (cytochrome P450 family 27 subfamily B member 1): enables, EXP PMID:10518789; EXP PMID:10566658; EXP PMID:12050193; IDA (occurs in vascular associated smooth muscle cell) PMID:15795327; 8 more

GO term: calcidiol 1-monooxygenase activity
Catalysis of the reaction: calcidiol + H+ + NADPH + O2 = calcitriol + H2O + NADP+.
Identifier: GO:0004498
Synonyms: 25-hydroxy vitamin D3 1-alpha-hydroxylase activity; 25-hydroxycholecalciferol 1-hydroxylase activity; calcidiol,NADPH:oxygen oxidoreductase (1-hydroxylating)
Parent terms: is a oxidoreductase activity, acting on paired donors, with incorporation or reduction of molecular oxygen, reduced iron-sulfur protein as one donor, and incorporation of one atom of oxygen
